PID_HIV_NEF_PATHWAY
Rattus norvegicus, MSigDB C2, Enrichment Map gene sets

Note: members projected from human orthologs

Genes (33):
- Tnf (tumor necrosis factor)
- Casp8 (caspase 8)
- Rela (RELA proto-oncogene, NF-kB subunit)
- Tnfrsf1a (TNF receptor superfamily member 1A)
- Casp6 (caspase 6)
- Cradd (CARD and death domain containing adaptor protein)
- Apaf1 (apoptotic peptidase activating factor 1)
- Map3k14 (mitogen-activated protein kinase kinase kinase 14)
- Birc3 (baculoviral IAP repeat-containing 3)
- Casp7 (caspase 7)
- Bcl2 (BCL2, apoptosis regulator)
- Cflar (CASP8 and FADD-like apoptosis regulator)
- Chuk (component of inhibitor of nuclear factor kappa B kinase complex)
- Casp3 (caspase 3)
- Traf2 (Tnf receptor-associated factor 2)
- Ripk1 (receptor interacting serine/threonine kinase 1)
- Daxx (death-domain associated protein)
- Cd247 (Cd247 molecule)
- Dffa (DNA fragmentation factor subunit alpha)
- Nfkbia (NFKB inhibitor alpha)
- Map2k7 (mitogen activated protein kinase kinase 7)
- Dffb (DNA fragmentation factor subunit beta)
- Faslg (Fas ligand)
- Bag4 (BAG cochaperone 4)
- Nfkb1 (nuclear factor kappa B subunit 1)
- Fadd (Fas associated via death domain)
- Tradd (TNFRSF1A-associated via death domain)
- Fas (Fas cell surface death receptor)
- Cycs (cytochrome c, somatic)
- Mapk8 (mitogen-activated protein kinase 8)
- Casp9 (caspase 9)
- Bid (BH3 interacting domain death agonist)
- Casp2 (caspase 2)
